PMC7592539-12885 2020 7456 MOESM4 ESM.xlsx-Sup TableS3 LMS Del Genes Conf-2Q37 1 TP63
Homo sapiens, Enrichr library Rummagene transcription factors

Study: PMC7592539
Set type: gene sets mined from supplementary tables of open-access papers
Resource: https://rummagene.com/

Genes (517):
AAMP, ABCA12, ABCB11, ABCB6, ABI2, ACADL, ACKR3, ACMSD, ACSL3, ACVR1, ACVR1C, ACVR2A, ADAM23, AGAP1, AGFG1, AGPS, AGXT, ALPG, ALPI, ALPP, ALS2, ANKAR, ANKMY1, ANKRD44, ANKZF1,
ANO7, AOX1, AP1S3, AQP12A, AQP12B, ARHGAP15, ARL4C, ARL5A, ARL6IP6, ARMC9, ARPC2, ASB1, ASB18, ASIC4, ASNSD1, ATF2, ATG16L1, ATG4B, ATG9A, ATIC, ATP5MC3, B3GALT1, B3GNT7, BARD1, BAZ2B,
BBS5, BCS1L, BMPR2, BOK, BOLL, BZW1, CAB39, CACNB4, CALCRL, CAPN10, CARF, CASP8, CATIP, CATSPERT, CAVIN2, CCDC141, CCDC148, CCDC150, CCL20, CCNT2, CCNYL1, CCNYL2, CCNYL3, CD28, CD302,
CDCA7, CDK15, CDK5R2, CERKL, CERS6, CFAP210, CFAP65, CFLAR, CHN1, CHPF, CHRNA1, CHRND, CHRNG, CIRSR, CLK1, CMKLR2, CNOT9, CNPPD1, COBLL1, COL3A1, COL4A3, COL4A4, COL5A2, COL6A3, COPS7B,
COPS8, COPS9, COQ10B, CPS1, CREB1, CRYBA2, CRYGA, CRYGB, CRYGC, CRYGD, CSRNP3, CTDSP1, CTLA4, CUL3, CWC22, CXCR1, CXCR2, CXCR4, CYBRD1, CYP20A1, CYP27A1, CYTIP, D2HGDH, DAPL1, DARS1,
DAW1, DCAF17, DES, DGKD, DHRS9, DIS3L2, DLX1, DLX2, DNAH7, DNAJB2, DNAJC10, DNER, DNPEP, DOCK10, DPP4, DRC11, DTYMK, DUSP19, DUSP28, DYNC1I2, DYTN, ECEL1, EEF1B2, EFHD1, EIF4E2,
EPC2, EPHA4, ERBB4, ERICH2, ERMN, ESPNL, EVX2, FAM117B, FAM124B, FAM171B, FAP, FARP2, FARSB, FASTKD1, FASTKD2, FBXO36, FEV, FIGN, FKBP7, FLACC1, FMNL2, FN1, FRZB, FSIP2, FZD5,
FZD7, G6PC2, GAD1, GAL3ST2, GALNT13, GALNT3, GALNT5, GBX2, GCA, GCG, GIGYF2, GLB1L, GLS, GMPPA, GORASP2, GPBAR1, GPC1, GPD2, GPR155, GPR35, GPR39, GPR55, GRB14, GTF3C3, GULP1,
HAT1, HDAC4, HDLBP, HECW2, HES6, HIBCH, HJURP, HNMT, HNRNPA3, HOXD1, HOXD10, HOXD11, HOXD12, HOXD13, HOXD3, HOXD4, HOXD8, HOXD9, HSPD1, HSPE1, HTR2B, HYCC2, ICA1L, ICOS, IDH1,
IFIH1, IFT54, IGFBP2, IGFBP5, IHH, IKZF2, ILKAP, ING5, INHA, INO80D, INPP1, INPP5D, IRS1, ITGA4, ITGA6, ITGAV, ITGB6, ITM2C, ITPRID2, KANSL1L, KCNE4, KCNH7, KCNJ13, KCNJ3, KCTD18,
KIF1A, KIF5C, KLF7, KLHL23, KLHL30, KLHL41, KYNU, LANCL1, LCT, LNPK, LRP1B, LRP2, LRRFIP1, LY75, LY75-CD302, LYPD1, LYPD6, LYPD6B, MAB21L4, MAP2, MAP3K19, MAP3K20, MARS2, MBD5, MCM6,
MDH1B, METAP1D, METTL21A, METTL5, METTL8, MFF, MFSD6, MGAT5, MLPH, MMADHC, MOB4, MOGAT1, MPP4, MREG, MROH2A, MRPL44, MSTN, MTERF4, MTX2, MYL1, MYO1B, MYO3B, NAB1, NABP1, NBEAL1,
NCKAP1, NCKAP5, NDUFA10, NDUFB3, NDUFS1, NEB, NEMP2, NEU2, NEU4, NEUROD1, NFE2L2, NGEF, NHEJ1, NIF3L1, NMI, NMUR1, NOP58, NOSTRIN, NPPC, NR4A2, NRP2, NUCLEOLIN, NUP35, NXPH2, NYAP2,
OBSL1, OLA1, OR6B2, OR6B3, ORC2, ORC4, ORMDL1, OSBPL6, OSGEPL1, OTOS, PARD3B, PASK, PAX3, PDCD1, PDE11A, PDE1A, PDE6D, PDK1, PECR, PER2, PGAP1, PHOSPHO2, PID1, PIKFYVE, PJVK,
PKP4, PLA2R1, PLCD4, PLCL1, PLEKHA3, PLEKHM3, PMS1, PNKD, PPIG, PPIL3, PPP1R1C, PPP1R7, PRKAG3, PRKRA, PRLH, PRPF40A, PRSS56, PSMD1, PSMD14, PTH2R, PTMA, PTPRN, QTMAN, R3HDM1, RAB17,
RAB3GAP1, RAMP1, RAPGEF4, RAPH1, RBM43, RBM44, RBM45, RBMS1, RESP18, RETREG2, RFTN2, RHBDD1, RIF1, RND3, RNF25, RNPEPL1, RPE, RPEL1, RPL37A, RPL37AP8, RPRM, RUFY4, SAG, SATB2, SCG2,
SCLY, SCN1A, SCN2A, SCN3A, SCN7A, SCN9A, SCRN3, SERPINE2, SESTD1, SF3B1, SGO2, SGPP2, SH3BP4, SLC11A1, SLC16A14, SLC19A3, SLC23A3, SLC25A12, SLC38A11, SLC39A10, SLC40A1, SLC4A10, SLC4A3, SMARCAL1, SNED1,
SNORC, SP100, SP110, SP140, SP140L, SP3, SP5, SP9, SPAG16, SPATA3, SPATS2L, SPC25, SPEG, SPHKAP, SPOPL, SPP2, SSB, STAM2, STAT1, STAT4, STK11IP, STK16, STK17B, STK25, STK36,
STK39, STRADB, SUMO1, TANC1, TANK, TBR1, TEX44, TFPI, THAP4, THSD7B, TLK1, TM4SF20, TMBIM1, TMEFF2, TMEM163, TMEM169, TMEM198, TMEM237, TNFAIP6, TNP1, TNS1, TRAK2, TRIP12, TRPM8, TTC21B,
TTLL4, TTN, TUBA4A, TWIST2, TYW5, UBE2E3, UBE2F, UBR3, UBXN4, UGT1A1, UGT1A10, UGT1A3, UGT1A4, UGT1A5, UGT1A6, UGT1A7, UGT1A8, UGT1A9, UNC80, UPP2, USP37, USP40, VIL1, VWC2L, WDFY1,
WDR12, WDR75, WDSUB1, WIPF1, WNT10A, WNT6, XIRP2, XRCC5, ZC3H15, ZDBF2, ZEB2, ZFAND2B, ZNF142, ZNF385B, ZNF804A, ZRANB3, ZSWIM2
